# DLNP_89, allen brain

Organism: Homo sapiens
Source: Human Reference Atlas ASCT+B tables
Organ: allen brain
References: Siletti, Kimberly et al. 2022. "Transcriptomic diversity of cell types across the adult human brain." bioRxiv. https://doi.org/10.1101/2022.10.12.511898; https://doi.org/10.1101/2022.10.12.511898

Gene markers (3):
RP11-66G15.1, NPSR1-AS1, AE000661.37

Located in: cerebral cortex
